20086245-Table2a
Homo sapiens, Harmonizome dataset GeneSigDB Published Gene Signatures

Study: PMID:20086245
Link: http://genesigdb.org/genesigdb/signaturedetail.jsp?signatureId=20086245-Table2a
Set type: PubMedID
Association: gene-PubMedID associations by PubMedID of publication reporting gene signature
Measurement: association by data aggregation

Genes (17):
- MIR26A1 (microRNA 26a-1)
- MIR30B (microRNA 30b)
- MIR29C (microRNA 29c)
- MIR142 (microRNA 142)
- MIR30A (microRNA 30a)
- MIR15B (microRNA 15b)
- MIR195 (microRNA 195)
- MIRLET7A1 (microRNA let-7a-1)
- MIR16-1 (microRNA 16-1)
- MIR26B (microRNA 26b)
- MIR15A (microRNA 15a)
- MIR27A (microRNA 27a)
- MIR29A (microRNA 29a)
- MIR29B1 (microRNA 29b-1)
- MIR27B (microRNA 27b)
- MIR150 (microRNA 150)
- MIR21 (microRNA 21)
